PMC4214862 F1
Homo sapiens, Enrichr library PFOCR Pathways 2023

Study: PMC4214862
Set type: genes read from a pathway figure of a published paper
Resource: https://pfocr.wikipathways.org/

Genes (9):
BAD, ELF3, MDM2, MTOR, PDK1, PTEN, RICTOR, TSC1, TSC2
